Gene set: mismatch
Species: Homo sapiens
Database: Harmonizome dataset GeneRIF Biological Term Annotations
Set type: biological term
Association: gene-biological term associations from literature-supported statements describing functions of genes
Measurement: association by literature curation

Genes (99):
KRT20, BLM, BRAF, PTEN, HDAC6, BMPR1A, CTNNB1, EXO1, MLH1, NPM1, MSH4, PMS1, BRCA1, AIM2, MUTYH, RB1, KRAS, HUS1, PRNP, HMGB1, FOXP3, ATM, CCND1, APEX1, PCNA,
RPA1, MIR221, PRKCZ, MAP3K11, PEBP1, HLA-DRB1, CHAF1A, APC, YBX1, TYMS, HNF1A, MRE11, DTL, POLK, ARID1A, CDX2, MAPK14, CHEK1, MIR21, BRIP1, FHIT, EPCAM, ABL1, MIR155, ACVR2A,
MSH3, CD274, HLA-DPB1, CXCR4, PIK3CA, DPYD, OGG1, AGO2, HLA-B, POLL, MPG, BCL2, CXCR1, CHEK2, POLE, PLAU, SLC2A3, CDKN1A, SELENOP, TIA1, TP53, GSTT1, PARP1, LRP6, RNU1-4,
PTGS2, NRG1, ALDH2, PMS2, TUBB1, MSH2, HTR1B, TGFBR1, TGFBR2, F8, GRIN3B, RAD9A, MSH6, DMPK, KIR2DL3, RECQL, SMAD4, TERT, MGMT, HLA-C, RAD1, PLAUR, NF1, ATR
